BIOCARTA_DC_PATHWAY
Homo sapiens, MSigDB C2, Enrichment Map gene sets

Genes (16):
- CD2 (CD2 molecule)
- CD33 (CD33 molecule)
- CD40 (CD40 molecule)
- CD5 (CD5 molecule)
- CD7 (CD7 molecule)
- CSF2 (colony stimulating factor 2)
- IFNA1 (interferon alpha 1)
- IFNB1 (interferon beta 1)
- IFNG (interferon gamma)
- IL10 (interleukin 10)
- IL13 (interleukin 13)
- IL3 (interleukin 3)
- IL4 (interleukin 4)
- IL5 (interleukin 5)
- ITGAX (integrin subunit alpha X)
- TLR7 (toll like receptor 7)
